# CD34+ megakaryocyte-erythroid progenitor cell, Bone marrow

Organism: Homo sapiens
Source: CellMarker 2.0
Tissue: Bone marrow
Condition: normal

Marker genes (2):
- CYTL1 (cytokine like 1): experiment (PMID 35260165)
- SERPINB1 (serpin family B member 1): experiment (PMID 35260165)

Papers: Hematopoietic differentiation is characterized by a transient peak of entropy at a single-cell level. BMC biology 2022 (PMID 35260165)
